Organism: Homo sapiens
Source: Enrichr library DisGeNET
Set type: genes associated with a disease
Resource: https://www.disgenet.org

Genes (9):
- ACE (angiotensin I converting enzyme)
- APOE (apolipoprotein E)
- APP (amyloid beta precursor protein)
- CDR3 (Cerebellar degeneration-related autoantigen-3)
- ESR1 (estrogen receptor 1)
- MYOCD (myocardin)
- NOS3 (nitric oxide synthase 3)
- SRF (serum response factor)
- TRBV20OR9-2 (T cell receptor beta variable 20/OR9-2 (non-functional))

Gene set: Dementia due to Alzheimer's disease (disorder)
